lipodystrophy, familial partial, type 9
Homo sapiens, GenCC gene-disease validity submissions

Identifier: MONDO:0958034

Genes (1):
- PLAAT3 (phospholipase A and acyltransferase 3): limited (autosomal recessive, Ambry Genetics); limited (autosomal recessive, G2P) PMID:37919452; strong (autosomal recessive, PanelApp Australia) PMID:37919452; supportive (autosomal recessive, Orphanet) PMID:37919452
